# mitochondrial inner membrane (part 1 of 2)

Organism: Homo sapiens
Source: Gene Ontology annotations
Aspect: cellular component
Evidence codes: EXP inferred from experiment; IBA biological aspect of ancestor; IC inferred by curator; IDA direct assay; IEA electronic annotation; IGI genetic interaction; IMP mutant phenotype; ISS sequence or structural similarity; NAS non-traceable author statement; TAS traceable author statement

The inner, i.e. lumen-facing, lipid bilayer of the mitochondrial envelope. It is highly folded to form cristae.

Genes annotated directly (390):
- ABCB7 (ATP binding cassette subfamily B member 7): is active in, IBA | located in, TAS PMID:10196363; IDA PMID:17006453; TAS; ISS; 1 more
- ABCB8: located in, EXP PMID:31435016; IDA PMID:3145016; IEA
- ACAD9: located in, NAS PMID:32320651; TAS; IEA
- AFG3L2: is active in, TAS PMID:31327635; IDA PMID:37917749 | located in, IDA PMID:31327635; TAS; ISS; IEA
- AGK: located in, IDA PMID:28712724; IDA PMID:28712726; IDA PMID:32901109; IEA
- AIFM1: is active in, TAS PMID:39806100 | located in, TAS PMID:18309324; EXP PMID:20111043; IEA
- AIFM3: located in, IDA PMID:15764604
- ALAS2: located in, IDA PMID:14643893; IEA
- APOO: located in, IDA PMID:25764979; NAS PMID:25997101; IEA
- APOOL: located in, EXP PMID:23704930; EXP PMID:25764979; NAS PMID:25997101; IEA
- AQP8: located in, IDA PMID:22622463; IDA PMID:34292591; ISS; IEA
- ATAD3A: is active in, IDA PMID:20154147 | located in, EXP PMID:18063578; EXP PMID:20332122; IDA PMID:20349121; IEA
- ATP5F1A: located in, IDA PMID:19016746; NAS PMID:26297831; ISS; IEA
- ATP5F1B: located in, EXP PMID:25168243; NAS PMID:26297831; IEA
- ATP5F1C: is active in, IBA | located in, NAS PMID:26297831; ISS; IEA
- ATP5F1D: located in, NAS PMID:26297831; ISS; IEA
- ATP5F1E: is active in, IBA | located in, NAS PMID:26297831; IEA
- ATP5F1EP2: is active in, IBA | located in, NAS PMID:26297831; IEA; ISS
- ATP5MC1: located in, NAS PMID:26297831; TAS; IEA
- ATP5MC2: located in, NAS PMID:26297831; TAS; IEA
- ATP5MC3 (ATP synthase membrane subunit c locus 3): located in, NAS PMID:26297831; TAS; IEA
- ATP5ME: located in, NAS PMID:26297831; TAS; IEA
- ATP5MF: located in, NAS PMID:26297831; TAS; IEA
- ATP5MG (ATP synthase membrane subunit g): located in, NAS PMID:26297831; TAS; IEA
- ATP5MGL: located in, NAS PMID:26297831
- ATP5MJ: located in, NAS PMID:26297831; TAS
- ATP5MK: located in, NAS PMID:26297831; TAS
- ATP5PB: is active in, IBA | located in, NAS PMID:26297831; TAS; IEA
- ATP5PD: is active in, IBA | located in, IDA PMID:19016746; NAS PMID:26297831; TAS; IEA
- ATP5PF: located in, NAS PMID:26297831; TAS; IEA
- ATP5PO: located in, NAS PMID:26297831; TAS; IEA
- ATPAF2: is active in, IGI with UniProtKB:P22135 PMID:11410595 | located in, IEA
- AURKAIP1: located in, NAS PMID:27023846; TAS
- BCS1L: is active in, IBA | located in, EXP PMID:18628306; EXP PMID:9878253; IEA
- BOK: located in, IDA PMID:24113155; IEA
- CCDC51: located in, IDA PMID:31435016; IDA PMID:3145016; IEA
- CHCHD1: located in, NAS PMID:27023846; TAS
- CHCHD3: located in, NAS PMID:25997101; ISS; IEA
- CHCHD6: located in, IDA PMID:22228767; NAS PMID:25997101; IEA
- CHDH: is active in, IBA | located in, IDA PMID:25483962; TAS; IEA
- CIBAR1: located in, IDA PMID:30404948; IEA
- CLU: located in, IDA PMID:17689225
- COA1: is active in, IBA | located in, IDA PMID:23260140; NAS PMID:32320651; TAS; IEA
- COA3 (cytochrome c oxidase assembly factor 3): is active in, IBA | located in, IDA PMID:23260140; TAS; IEA
- COA8 (cytochrome c oxidase assembly factor 8): located in, EXP PMID:25175347; EXP PMID:30552096; IEA
- COQ2: is active in, IBA | located in, IDA PMID:27493029; TAS; IEA
- COQ3: located in, IDA PMID:27499296; TAS; IEA
- COQ4: located in, IDA PMID:27499296; TAS; IEA
- COQ5: colocalizes with, IDA PMID:25152161 | located in, IDA PMID:27499296; EXP PMID:35614220; IEA
- COQ6: located in, IDA PMID:27499296; TAS; IEA
- COQ7: is active in, IBA | located in, IDA PMID:27499296; TAS; IEA
- COQ9: is active in, IBA | located in, IDA PMID:27499296; TAS
- COX11: is active in, IBA | located in, IDA PMID:15229189; TAS; IEA
- COX15: is active in, IBA | located in, EXP PMID:9878253; TAS; IEA
- COX16: is active in, IBA | located in, IDA PMID:29355485; IDA PMID:29381136; TAS; IEA
- COX18 (cytochrome c oxidase assembly factor COX18): is active in, IBA | located in, IDA PMID:16212937; EXP PMID:28330871; TAS; IEA
- COX20: located in, IDA PMID:23125284; IDA PMID:24403053; EXP PMID:29154948; TAS; 1 more
- COX4I1: is active in, IBA | located in, EXP PMID:30030519; TAS; ISS; IEA
- COX4I2: is active in, IBA | located in, TAS; ISS; IEA
- COX5A: is active in, IEA | located in, IDA PMID:19393246; EXP PMID:30030519; TAS; IEA
- COX5B: is active in, IBA | located in, EXP PMID:30030519; TAS; IEA
- COX6A1: located in, EXP PMID:30030519; TAS; IEA
- COX6A2: is active in, IEA | located in, TAS; IEA; ISS
- COX6B1 (cytochrome c oxidase subunit 6B1): is active in, IBA; IEA | located in, EXP PMID:30030519; TAS; IEA
- COX6C: is active in, IBA; IEA | located in, EXP PMID:30030519; TAS; IEA
- COX7A2: located in, EXP PMID:30030519; TAS; IEA
- COX7A2L: is active in, IDA PMID:27545886 | located in, TAS; IEA
- COX7B: located in, EXP PMID:30030519; TAS; IEA
- COX7C: is active in, IEA | located in, EXP PMID:30030519; TAS; IEA
- COX8A: located in, EXP PMID:30030519; TAS; IEA
- COXFA4: located in, EXP PMID:23746447; EXP PMID:30030519; TAS; IEA
- CPT2 (carnitine palmitoyltransferase 2): located in, NAS PMID:1988962; TAS; IEA
- CRLS1: located in, EXP PMID:16547353; TAS; ISS; IEA
- CYC1: is active in, IEA | located in, IDA PMID:28844695; TAS; ISS; IEA
- CYP11B1 (cytochrome P450 family 11 subfamily B member 1): is active in, IBA | located in, TAS PMID:15026188; IC PMID:8506298; TAS; ISS; 1 more
- CYP11B2: is active in, IBA | located in, IC PMID:2256920; TAS; ISS; IEA
- CYP2U1: located in, EXP PMID:23176821; IEA
- DAP3: located in, NAS PMID:27023846; TAS
- DELE1: located in, EXP PMID:32132707; IDA PMID:32132707; TAS; IEA
- DHFR2: located in, IMP PMID:21876188; IEA
- DHODH: is active in, IBA | located in, TAS; IEA
- DMAC1: is active in, IBA | located in, IDA PMID:27626371; IEA
- DNAJC15: located in, NAS PMID:10339406; IEA
- DNAJC19: located in, NAS PMID:10339406; IDA PMID:20053669; IEA
- DNAJC30: located in, IDA PMID:30318146; IEA
- ECSIT: located in, NAS PMID:32320651; TAS
- ETFDH: is active in, IBA | located in, IDA PMID:8306995; TAS; IEA
- EXOG: is active in, IBA | located in, IDA PMID:18187503; IEA
- FOXRED1: located in, EXP PMID:20858599; IDA PMID:25678554; IEA
- FPGS: located in, EXP PMID:16169100; IEA
- GADD45GIP1: located in, NAS PMID:27023846
- GHITM: is active in, IBA | located in, IDA PMID:18417609; IEA
- GPD2: is active in, IEA | located in, TAS; IEA
- GRPEL1: located in, NAS PMID:10339406
- GRPEL2: located in, NAS PMID:10339406
- HADHA: located in, IDA PMID:29915090; TAS; IEA
- HADHB: located in, IDA PMID:21527675; IDA PMID:29915090; TAS; IEA
- HCCS: located in, TAS PMID:8661044; TAS; IEA
- HSD3B1: located in, IDA PMID:8274411
- HSPA9: located in, NAS PMID:10339406
- HSPD1: is active in, IBA | located in, ISS
- IFI6: located in, EXP PMID:15685448; EXP PMID:17823654; EXP PMID:25757571; EXP PMID:27673746; 2 more
- IMMP1L: located in, NAS PMID:32443488; IEA
- IMMP2L: located in, NAS PMID:32443488; IEA
- IMMT: located in, EXP PMID:25764979; IDA PMID:25997101; NAS PMID:25997101; IDA PMID:9168817; 1 more
- L2HGDH: is active in, IEA | located in, NAS PMID:16005139; TAS
- LDHB: located in, IDA PMID:27618187; IEA
- LETM1: located in, IDA PMID:18628306; IDA PMID:19797662; IDA PMID:32139798; IEA
- LETMD1: located in, IEA; ISS
- LGALS3: located in, IDA PMID:19016746
- MCU: is active in, IDA PMID:31080062 | located in, IDA PMID:21685886; IDA PMID:21685888; IDA PMID:23755363; IDA PMID:24231807; 7 more
- MCUB: located in, IDA PMID:24231807; NAS PMID:31533452; TAS; IEA
- MCUR1: is active in, IBA | located in, IDA PMID:23178883; IEA
- MICOS10: located in, EXP PMID:22114354; NAS PMID:25997101; IEA
- MICOS13: located in, IDA PMID:25997101; NAS PMID:25997101; IDA PMID:27184847; IEA
- MICU1: is active in, IDA PMID:28615291; IEA | located in, IDA PMID:20693986; EXP PMID:23747253; EXP PMID:24231807; NAS PMID:24514027; 8 more
- MICU2: is active in, IDA PMID:28615291 | located in, EXP PMID:24231807; IDA PMID:27099988; NAS PMID:31533452; IDA PMID:32494073; 2 more
- MICU3: located in, NAS PMID:31862210; TAS; ISS; IEA
- MIMS1 (mitochondrial inner membrane structural 1): is active in, ISS (part of brown adipocyte); IBA; IEA | located in, IEA
- MIMS2 (mitochondrial inner membrane structural 2): is active in, ISS (part of erythroid lineage cell); IBA; IEA | located in, TAS PMID:36374104; IEA
- MISO1: located in, IDA PMID:41398051; IEA
- MPC1: is active in, IBA | located in, IDA PMID:26253029; IDA PMID:32403431; IEA
- MPC1L (mitochondrial pyruvate carrier 1 like): is active in, IBA | located in, IDA PMID:27317664; IDA PMID:35278701; IEA
- MPC2: is active in, IEA | located in, IDA PMID:26253029; IDA PMID:32403431; IDA PMID:35278701; IEA
- MPV17: located in, IDA PMID:16582910; IEA
- MPV17L2 (MPV17 mitochondrial inner membrane protein like 2): located in, IDA PMID:24948607; IEA
- MRPL1: located in, NAS PMID:27023846; TAS; IEA
- MRPL10: located in, NAS PMID:27023846; TAS; IEA
- MRPL11: located in, NAS PMID:27023846; TAS; IEA
- MRPL12: located in, NAS PMID:27023846; TAS; IEA
- MRPL13: located in, NAS PMID:27023846; TAS
- MRPL14: located in, NAS PMID:27023846; TAS
- MRPL15: located in, NAS PMID:27023846; TAS
- MRPL16 (mitochondrial ribosomal protein L16): located in, NAS PMID:27023846; TAS; IEA
- MRPL17: located in, NAS PMID:27023846; TAS
- MRPL18: located in, NAS PMID:27023846; TAS; IEA
- MRPL19: located in, NAS PMID:27023846; TAS
- MRPL2: located in, NAS PMID:27023846; TAS; IEA
- MRPL20: located in, NAS PMID:27023846; TAS
- MRPL21 (mitochondrial ribosomal protein L21): located in, NAS PMID:27023846; TAS
- MRPL22: located in, NAS PMID:27023846; TAS
- MRPL23: located in, NAS PMID:27023846; TAS
- MRPL24: located in, NAS PMID:27023846; TAS
- MRPL27: located in, NAS PMID:27023846; TAS; IEA
- MRPL28: located in, NAS PMID:27023846; TAS
- MRPL3: located in, NAS PMID:27023846; TAS; IEA
- MRPL30: located in, NAS PMID:27023846; TAS
- MRPL32: located in, NAS PMID:27023846; TAS
- MRPL33: located in, NAS PMID:27023846; TAS
- MRPL34: located in, NAS PMID:27023846; TAS
- MRPL35: located in, NAS PMID:27023846; TAS
- MRPL36: located in, NAS PMID:27023846; TAS
- MRPL37: located in, NAS PMID:27023846; TAS
- MRPL38: located in, NAS PMID:27023846; TAS; IEA
- MRPL39: located in, NAS PMID:27023846; TAS
- MRPL4 (mitochondrial ribosomal protein L4): located in, NAS PMID:27023846; TAS; IEA
- MRPL40: located in, NAS PMID:27023846; TAS
- MRPL41: located in, NAS PMID:27023846; TAS
- MRPL42: located in, NAS PMID:27023846; TAS
- MRPL43: located in, NAS PMID:27023846; TAS; IEA
- MRPL44: located in, NAS PMID:27023846; TAS
- MRPL45: located in, NAS PMID:27023846; TAS
- MRPL46: located in, NAS PMID:27023846; TAS
- MRPL47: located in, NAS PMID:27023846; TAS
- MRPL48: located in, NAS PMID:27023846; TAS; IEA
- MRPL49: located in, NAS PMID:27023846; TAS
- MRPL50: located in, NAS PMID:27023846; TAS
- MRPL51: located in, NAS PMID:27023846; TAS
- MRPL52: located in, NAS PMID:27023846; TAS
- MRPL53: located in, NAS PMID:27023846; TAS; IEA
- MRPL54: located in, NAS PMID:27023846; TAS
- MRPL55: located in, NAS PMID:27023846; TAS
- MRPL57: located in, NAS PMID:27023846; TAS
- MRPL58: located in, NAS PMID:27023846; TAS; IEA
- MRPL9: located in, NAS PMID:27023846; TAS
- MRPS10: located in, NAS PMID:27023846; TAS
- MRPS11: located in, NAS PMID:27023846; TAS; IEA
- MRPS12: located in, NAS PMID:27023846; TAS
- MRPS14: located in, NAS PMID:27023846; TAS
- MRPS15: located in, NAS PMID:27023846; TAS
- MRPS16: located in, NAS PMID:27023846; TAS; IEA
- MRPS17: located in, NAS PMID:27023846; TAS; IEA
- MRPS18A: located in, NAS PMID:27023846; TAS; IEA
- MRPS18B: located in, NAS PMID:27023846; TAS
- MRPS18C: located in, NAS PMID:27023846; TAS; IEA
- MRPS2: located in, NAS PMID:27023846; TAS; IEA
- MRPS21: located in, NAS PMID:27023846; TAS
- MRPS22: located in, NAS PMID:27023846; TAS
- MRPS23: located in, NAS PMID:27023846; TAS
- MRPS24: located in, NAS PMID:27023846; TAS
- MRPS25: located in, NAS PMID:27023846; TAS; IEA
- MRPS26: located in, NAS PMID:27023846; TAS
- MRPS27: located in, NAS PMID:27023846; TAS; IEA
- MRPS28: located in, NAS PMID:27023846; TAS
- MRPS30: located in, NAS PMID:27023846; TAS
- MRPS31: located in, NAS PMID:27023846; TAS
- MRPS33: located in, NAS PMID:27023846; TAS
- MRPS34: located in, NAS PMID:27023846; TAS
- MRPS35: located in, NAS PMID:27023846; TAS
- MRPS5: located in, NAS PMID:27023846; TAS; IEA
- MRPS6: located in, NAS PMID:27023846; TAS; IEA
- MRPS7: located in, NAS PMID:27023846; TAS; IEA
- MRPS9: located in, NAS PMID:27023846; TAS; IEA
- MRS2: is active in, IBA | located in, TAS; IEA
- MT-ATP6: located in, NAS PMID:26297831; TAS; IEA
- MT-ATP8: located in, NAS PMID:26297831; TAS
- MT-CO1: located in, EXP PMID:30030519; TAS; IEA
- MT-CO2: is active in, IEA | located in, IDA PMID:19393246; EXP PMID:30030519; TAS; IEA
- MT-CO3 (mitochondrially encoded cytochrome c oxidase III): is active in, IEA | located in, EXP PMID:30030519; TAS; IEA
- MT-CYB: located in, IDA PMID:28844695; TAS; ISS; IEA
- MT-ND1: is active in, IEA | located in, IDA PMID:28844695; TAS; ISS; IEA
- MT-ND2: is active in, IEA | located in, IDA PMID:28844695; TAS; ISS; IEA
- MT-ND3: is active in, IEA | located in, IDA PMID:28844695; TAS; ISS; IEA
- MT-ND4: is active in, IEA | located in, IDA PMID:28844695; TAS; ISS; IEA
- MT-ND4L: is active in, IEA | located in, IDA PMID:28844695; TAS; ISS; IEA
- MT-ND5: is active in, IEA | located in, IDA PMID:28844695; TAS; ISS; IEA
- MT-ND6: is active in, IEA | located in, IDA PMID:28844695; TAS; ISS; IEA
- MT-RNR2: located in, EXP PMID:38167865; IEA
- MTFP1: located in, IDA PMID:15985469; IDA PMID:38851188; IDA PMID:41398051; IEA
- MTG1: located in, EXP PMID:12808030; IDA PMID:23396448; IEA
- MTG2: located in, IDA PMID:23396448; IEA
- MTNAP1: located in, EXP PMID:37401363; IEA
- MYOC: located in, IDA PMID:17516541; IEA
- NDUFA1: is active in, IEA | located in, IDA PMID:28844695; TAS; IEA
- NDUFA10: is active in, IEA | located in, IDA PMID:28844695; TAS
- NDUFA11: located in, IDA PMID:28844695; TAS; IEA
- NDUFA12: is active in, IEA | located in, IDA PMID:28844695; TAS; IEA
- NDUFA13: is active in, IEA | located in, EXP PMID:12628925; EXP PMID:15059901; EXP PMID:15367666; IDA PMID:28844695; 2 more
- NDUFA2: is active in, IEA | located in, IDA PMID:28844695; TAS; IEA
- NDUFA3: is active in, IEA | located in, IDA PMID:28844695; TAS; IEA
- NDUFA5: is active in, IEA | located in, IDA PMID:28844695; TAS; IEA
- NDUFA6: is active in, IEA | located in, IDA PMID:28844695; TAS; IEA
- NDUFA7: is active in, IBA | located in, IDA PMID:28844695; TAS; IEA
- NDUFA8: is active in, IEA | located in, EXP PMID:21310150; IDA PMID:28844695; TAS; IEA
- NDUFA9: is active in, IEA | located in, IDA PMID:28844695
- NDUFAB1: is active in, IEA | located in, IDA PMID:28844695; TAS
- NDUFAF1: located in, NAS PMID:32320651; TAS
- NDUFAF3: is active in, IBA | located in, IDA PMID:19463981; TAS; IEA
- NDUFAF5: located in, EXP PMID:18940309; EXP PMID:27226634; EXP PMID:35614220; TAS; 1 more
- NDUFAF6: located in, IDA PMID:22019594; TAS; IEA
- NDUFB1: is active in, IEA | located in, IDA PMID:28844695; TAS; IEA
- NDUFB10: is active in, IEA | located in, IMP PMID:28040730; IDA PMID:28844695; TAS; IEA
- NDUFB11: located in, IDA PMID:28844695; EXP PMID:31206022; TAS; IEA
- NDUFB2: is active in, IEA | located in, IDA PMID:28844695; TAS; IEA
- NDUFB3: is active in, IEA | located in, IDA PMID:28844695; TAS; IEA
- NDUFB4: is active in, IEA | located in, IDA PMID:28844695; TAS; IEA
- NDUFB5: is active in, IEA | located in, IDA PMID:28844695; TAS; IEA
- NDUFB6: is active in, IEA | located in, IDA PMID:28844695; TAS; IEA
- NDUFB7: is active in, IEA | located in, EXP PMID:21310150; IDA PMID:28844695; TAS; IEA
- NDUFB8: is active in, IEA | located in, IDA PMID:28844695; TAS; IEA
- NDUFB9: is active in, IEA | located in, IDA PMID:28844695; TAS PMID:8661098; TAS; IEA
- NDUFC1: is active in, IEA | located in, IDA PMID:28844695; TAS; ISS; IEA
- NDUFC2: is active in, IEA | located in, IDA PMID:28844695; TAS; IEA
- NDUFS1: is active in, IBA; IEA | located in, IDA PMID:28844695; IEA
- NDUFS2 (NADH:ubiquinone oxidoreductase core subunit S2): is active in, IBA; IEA | located in, IDA PMID:28844695; IEA
- NDUFS3: located in, IDA PMID:18826940; IDA PMID:28844695; IEA

Identifier: GO:0005743
Synonyms: inner mitochondrial membrane; inner mitochondrion membrane; mitochondrion inner membrane
Parent terms: is a organelle inner membrane; is a mitochondrial membrane
Child terms with annotated genes: mitochondrial crista (8); extrinsic component of mitochondrial inner membrane (10); mitochondrial crista junction (8); inner mitochondrial membrane protein complex (56); matrix side of mitochondrial inner membrane (8)
